# Pigmentation defects-palmoplantar keratoderma-skin carcinoma syndrome

Organism: Homo sapiens
Source: Orphanet rare diseases and associated genes

A rare genetic skin disease characterized by infantile onset of diffuse alopecia, abnormal skin pigmentation (hypo- and hyperpigmented macules of the trunk and face and areas of reticular hypo- and hyperpigmentation of the extremities), palmoplantar keratoderma, and nail dystrophy. Patients develop recurrent spinocellular carcinomas later in life. Brittle teeth resulting in early loss of dentition have also been described.

Associated genes (1):
- SASH1 (SAM and SH3 domain containing 1): disease-causing germline mutation(s), PMID:25315659

Identifier: ORPHA:447961
Parent terms: is a Ectodermal dysplasia syndrome; is a Autosomal recessive disease with diffuse palmoplantar keratoderma as a major feature; is a Genetic alopecia; is a Genetic pigmentation anomaly of the skin; is a Rare genetic odontologic disease; is a Inherited cancer-predisposing syndrome; is a Alopecia; is a Pigmentation anomaly of the skin; is a Rare disease with odontological manifestation
